NONHSAG028809
Homo sapiens, miEAA, NPInter mature

microRNAs (3):
- hsa-miR-103a-2-5p
- hsa-miR-16-1-3p
- hsa-miR-424-5p
